# structural constituent of chitin-based larval cuticle (GO:0008010)

Organism: Drosophila melanogaster
Source: FlyEnrichr library GO Molecular Function 2018
Set type: genes annotated to a Gene Ontology molecular function

Genes (106):
- Cpr60D (Cuticular protein 60D)
- Cpr67Fb (Cuticular protein 67Fb)
- Cpr30F (Cuticular protein 30F)
- Cpr47Ee (Cuticular protein 47Ee)
- Lcp65Ab1 (Lcp65Ab1)
- Lcp2 (Larval cuticle protein 2)
- Cpr47Ed (Cuticular protein 47Ed)
- Cpr78Ca (Cuticular protein 78Ca)
- Cpr50Cb (Cuticular protein 50Cb)
- Lcp65Ab2 (Lcp65Ab2)
- Cpr64Ad (Cuticular protein 64Ad)
- Cpr12A (Cuticular protein 12A)
- Ccp84Ac (Ccp84Ac)
- Cpr49Ag (Cuticular protein 49Ag)
- Cpr62Bc (Cuticular protein 62Bc)
- Edg78E (Ecdysone-dependent gene 78E)
- l(3)mbn (lethal (3) malignant blood neoplasm)
- Ccp84Ag (Ccp84Ag)
- Cpr11B (Cuticular protein 11B)
- Cpr65Au (Cuticular protein 65Au)
- Cpr49Ab (Cuticular protein 49Ab)
- Cpr76Ba (Cuticular protein 76Ba)
- Cpr50Ca (Cuticular protein 50Ca)
- Lcp65Ad (Lcp65Ad)
- Lcp65Ae (Lcp65Ae)
- Ccp84Aa (Ccp84Aa)
- Cpr47Ec (Cuticular protein 47Ec)
- Cpr65Av (Cuticular protein 65Av)
- Cpr92A (Cuticular protein 92A)
- Cpr64Ab (Cuticular protein 64Ab)
- Cpr65Ax1 (Cuticular protein 65Ax1)
- Cpr76Bc (Cuticular protein 76Bc)
- Cpr65Ay (Cuticular protein 65Ay)
- Cpr49Aa (Cuticular protein 49Aa)
- Cpr56F (Cuticular protein 56F)
- Cpr72Ec (Cuticular protein 72Ec)
- Cpr67Fa1 (Cuticular protein 67Fa1)
- CG15515 (uncharacterized protein)
- Lcp65Ag3 (Larval cuticle protein)
- Edg84A (Ecdysone-dependent gene 84A)
- Cpr31A (Cuticular protein 31A)
- Lcp4 (Larval cuticle protein 4)
- Cpr73D (Cuticular protein 73D)
- Cpr67B (Cuticular protein 67B)
- Cpr76Bd (Cuticular protein 76Bd)
- Lcp9 (Larval cuticle protein 9)
- Cpr65Ax2 (Cuticular protein 65Ax2)
- Lcp3 (Larval cuticle protein 3)
- Cpr49Ad (Cuticular protein 49Ad)
- Cpr23B (Cuticular protein 23B)
- Cpr97Eb (Cuticular protein 97Eb)
- Cpr66D (Cuticular protein 66D)
- Cpr51A (Cuticular protein 51A)
- Cpr62Ba (Cuticular protein 62Ba)
- Cpr49Af (Cuticular protein 49Af)
- Acp65Aa (Adult cuticle protein 65Aa)
- Cpr92F (Cuticular protein 92F)
- Cpr67Fa2 (Cuticular protein 67Fa2)
- Cpr76Bb (Cuticular protein 76Bb)
- TwdlF (TweedleF)
- Lcp65Af (Lcp65Af)
- Cpr64Ac (Cuticular protein 64Ac)
- Lcp65Aa (Lcp65Aa)
- CG15756 (uncharacterized protein)
- resilin (resilin)
- Cpr72Ea (Cuticular protein 72Ea)
- CG34462 (uncharacterized protein)
- Cpr5C (Cuticular protein 5C)
- CG34461 (uncharacterized protein)
- Cpr62Bb (Cuticular protein 62Bb)
- TwdlH (TweedleH)
- Ccp84Ae (Ccp84Ae)
- Cpr35B (Cuticular protein 35B)
- Cpr65Eb (Cuticular protein 65Eb)
- Cpr47Ef (Cuticular protein 47Ef)
- TwdlD (TweedleD)
- CG13670 (uncharacterized protein)
- Cpr49Ae (Cuticular protein 49Ae)
- Cpr78Cb (Cuticular protein 78Cb)
- Cpr65Ec (Cuticular protein 65Ec)
- Cpr72Eb (Cuticular protein 72Eb)
- Lcp1 (Larval cuticle protein 1)
- Lcp65Ac (Lcp65Ac)
- Lcp65Ag2 (Lcp65Ag2)
- Cpr30B (Cuticular protein 30B)
- Ccp84Ad (Ccp84Ad)
- Cpr57A (Cuticular protein 57A)
- Cpr97Ea (Cuticular protein 97Ea)
- Pcp (Pupal cuticle protein)
- Cpr47Ea (Cuticular protein 47Ea)
- Ccp84Ab (Ccp84Ab)
- Ccp84Af (Ccp84Af)
- Cpr49Ah (Cuticular protein 49Ah)
- Lcp65Ag1 (Lcp65Ag1)
- Cpr65Ea (Cuticular protein 65Ea)
- Cpr47Eb (Cuticular protein 47Eb)
- Cpr64Aa (Cuticular protein 64Aa)
- Cpr49Ac (Cuticular protein 49Ac)
- Cpr78Cc (Cuticular protein 78Cc)
- Cpr100A (Cuticular protein 100A)
- Cpr65Aw (Cuticular protein 65Aw)
- Cpr66Cb (Cuticular protein 66Cb)
- Cpr65Az (Cuticular protein 65Az)
- Cpr11A (Cuticular protein 11A)
- Cpr47Eg (Cuticular protein 47Eg)
- Cpr78E (Cuticular protein 78E)
